ALK1 pathway
Mus musculus, NCI-Nature Pathway Interaction Database, Enrichment Map gene sets

Note: members projected from human orthologs

Genes (3):
- Fkbp1a (FK506 binding protein 1a)
- Acvr1 (activin A receptor, type 1)
- Acvrl1 (activin A receptor, type II-like 1)
